# PMC3022822-1471-2164-12-11-S5.XLS-Tabld S4 GO-0045595geneset txt-Additional File 5 SOX2 Binding Targets In GO 0045595 REGULATION OF CELL DIFFERENTIATION Geneset SOX2

Organism: Homo sapiens
Source: Enrichr library Rummagene transcription factors
Set type: gene sets mined from supplementary tables of open-access papers
Resource: https://rummagene.com/

Genes (63):
- ACIN1 (apoptotic chromatin condensation inducer 1)
- ACVR1B (activin A receptor type 1B)
- ACVR2A (activin A receptor type 2A)
- ADGRV1 (adhesion G protein-coupled receptor V1)
- ADIG (adipogenin)
- BMP4 (bone morphogenetic protein 4)
- BMPR1B (bone morphogenetic protein receptor type 1B)
- BOC (BOC cell adhesion associated, oncogene regulated)
- BTG1 (BTG anti-proliferation factor 1)
- CALCA (calcitonin related polypeptide alpha)
- CARTPT (CART prepropeptide)
- CDK6 (cyclin dependent kinase 6)
- CNTN4 (contactin 4)
- DTX1 (deltex E3 ubiquitin ligase 1)
- EREG (epiregulin)
- ETS1 (ETS proto-oncogene 1, transcription factor)
- FOXO3 (forkhead box O3)
- FOXO4 (forkhead box O4)
- IGFBP3 (insulin like growth factor binding protein 3)
- IL20 (interleukin 20)
- IL27 (interleukin 27)
- IL4 (interleukin 4)
- IL7 (interleukin 7)
- INHA (inhibin subunit alpha)
- INHBA (inhibin subunit beta A)
- IQCB1 (IQ motif containing B1)
- LDB1 (LIM domain binding 1)
- MAFB (MAF bZIP transcription factor B)
- MAP4K1 (mitogen-activated protein kinase kinase kinase kinase 1)
- NANOG (Nanog homeobox)
- NANOGP1 (Nanog homeobox pseudogene 1)
- NANOGP8 (Nanog homeobox retrogene P8)
- NF1 (neurofibromin 1)
- NLGN1 (neuroligin 1)
- NME1-NME2 (NME1-NME2 readthrough)
- NME2 (NME/NM23 nucleoside diphosphate kinase 2)
- NME2P1 (NME2 pseudogene 1)
- NOTCH1 (notch receptor 1)
- NOTCH2 (notch receptor 2)
- NOTCH4 (notch receptor 4)
- NPHP3 (nephrocystin 3)
- PF4 (platelet factor 4)
- PF4V1 (platelet factor 4 variant 1)
- PPARG (peroxisome proliferator activated receptor gamma)
- RUNX1 (RUNX family transcription factor 1)
- SART1 (spliceosome associated factor 1, recruiter of U4/U6.U5 tri-snRNP)
- SCIN (scinderin)
- SHH (sonic hedgehog signaling molecule)
- SOCS5 (suppressor of cytokine signaling 5)
- SPI1 (Spi-1 proto-oncogene)
- SPINK5 (serine peptidase inhibitor Kazal type 5)
- TAF8 (TATA-box binding protein associated factor 8)
- TBX3 (T-box transcription factor 3)
- TBX5 (T-box transcription factor 5)
- TCFL5 (transcription factor like 5)
- TGFB2 (transforming growth factor beta 2)
- TWIST2 (twist family bHLH transcription factor 2)
- USH2A (usherin)
- VWC2 (von Willebrand factor C domain containing 2)
- YWHAG (tyrosine 3-monooxygenase/tryptophan 5-monooxygenase activation protein gamma)
- YWHAH (tyrosine 3-monooxygenase/tryptophan 5-monooxygenase activation protein eta)
- ZAP70 (zeta chain of T cell receptor associated protein kinase 70)
- ZBTB16 (zinc finger and BTB domain containing 16)

Study: PMC3022822
